# chromosome, centromeric region

Organism: Candida dubliniensis CD36
Source: Gene Ontology annotations
Aspect: cellular component
Evidence codes: IEA electronic annotation

The region of a chromosome that includes the centromeric DNA and associated proteins. In monocentric chromosomes, this region corresponds to a single area of the chromosome, whereas in holocentric chromosomes, it is evenly distributed along the chromosome.

Genes annotated directly: located in, IEA (10):
BUB1, CD36_27700, CD36_31260, ESC4, IPL1, MTW1, NUF2, PPH21, RAD51, TPD3

Further genes annotated to more specific terms (40):
- APC1 (anaphase promoting complex subunit 1)
- ASK1 (Ask1p)
- BRN1 (condensin subunit)
- CAS1 (ATP-dependent DNA helicase)
- CD36_01010 (uncharacterized protein)
- CD36_01460 (DNA-directed RNA polymerase II subunit RPB2)
- CD36_05420 (uncharacterized protein)
- CD36_07680 (uncharacterized protein)
- CD36_31230 (uncharacterized protein)
- CD36_32450 (uncharacterized protein)
- CD36_34770 (uncharacterized protein)
- CD36_43600 (uncharacterized protein)
- CD36_45000 (anaphase promoting complex subunit)
- CD36_71660 (MIND complex subunit)
- CD36_84650 (uncharacterized protein)
- CDC14 (phosphoprotein phosphatase)
- CDC5 (polo kinase)
- CHL4 (Chl4p)
- DUO1 (Duo1p)
- ESA1 (NuA4 histone acetyltransferase complex catalytic subunit)
- GLC7 (type 1 serine/threonine-protein phosphatase catalytic subunit)
- HDA1 (histone deacetylase)
- HHT2 (histone)
- HHT21 (Hht21p)
- HST1 (histone deacetylase)
- HST2 (histone deacetylase)
- HST3 (NAD-dependent histone deacetylase)
- HTA1 (Hta1p)
- KAR3 (Kar3p)
- MCD1 (kleisin alpha)
- MIF2 (Mif2p)
- PDS5 (Pds5p)
- SIN3 (transcriptional regulator)
- SMC1 (cohesin subunit)
- SMC2 (condensin subunit)
- SMC3 (cohesin subunit)
- SPC34 (Spc34p)
- SPT6 (chromatin-remodeling histone chaperone)
- TOP2 (DNA topoisomerase 2)
- YCS4 (condensin subunit)

Identifier: GO:0000775
Synonyms: centromere complex; chromosome, centric region
Parent terms: is a chromosomal region
Child terms with annotated genes: condensed chromosome, centromeric region (22); pericentric heterochromatin (17); chromosome, centromeric core domain (6)
